Organism: Schizosaccharomyces pombe
Source: Gene Ontology annotations
Aspect: molecular function
Evidence codes: IEA electronic annotation; NAS non-traceable author statement

Genes annotated directly (1):
- stt3 (oligosaccharyltransferase subunit Stt3): enables, IEA

Complexes and other annotated entities (1):
- Oligosaccharyltransferase complex: enables, NAS PMID:10234787

Further genes annotated to more specific terms (1):
ost3

GO term: oligosaccharyl transferase activity
Catalysis of the transfer of a oligosaccharyl group to an acceptor molecule, typically another carbohydrate or a lipid.
Identifier: GO:0004576
Synonyms: oligosaccharide transferase activity
Parent terms: is a hexosyltransferase activity
Child terms with annotated genes: dolichyl-diphosphooligosaccharide-protein glycotransferase activity (2)
